GO term: cAMP catabolic process
Species: Xenopus tropicalis
Database: Gene Ontology annotations
Description: The chemical reactions and pathways resulting in the breakdown of the nucleotide cAMP (cyclic AMP, adenosine 3',5'-cyclophosphate).
Identifier: GO:0006198
Synonyms: 3',5' cAMP catabolic process; 3',5' cAMP catabolism; 3',5'-cAMP catabolic process; 3',5'-cAMP catabolism; adenosine 3',5'-cyclophosphate catabolic process; adenosine 3',5'-cyclophosphate catabolism
Parent terms: is a purine ribonucleotide catabolic process; is a cyclic nucleotide catabolic process; is a cAMP metabolic process
Aspect: biological process
Evidence codes: IEA electronic annotation

Genes annotated directly: acts upstream of or within, IEA (6):
- pde4a (phosphodiesterase 4A)
- pde4b (phosphodiesterase 4B)
- pde4c (phosphodiesterase 4C)
- pde4d (phosphodiesterase 4D)
- pde8a (phosphodiesterase 8A)
- pde8b (phosphodiesterase 8B)
